Organism: Mus musculus
Source: Mouse Genome Informatics, Mammalian Phenotype annotations of single-gene genotypes

Genes whose perturbation gives this phenotype (11):
- Cort (cortistatin): Cort<tm1Ldl>/Cort<tm1Ldl> PMID:21971153
- Gabrb1 (gamma-aminobutyric acid type A receptor subunit beta 1): Gabrb1<m1Qnma>/Gabrb1<+> PMID:24281383; Gabrb1<m2Qnma>/Gabrb1<+> PMID:24281383
- Ghrhr (growth hormone releasing hormone receptor): Ghrhr<lit>/Ghrhr<lit> PMID:1270792
- Gnrh1 (gonadotropin releasing hormone 1): Gnrh1<hpg>/Gnrh1<hpg> PMID:198666
- Insm1 (insulinoma-associated 1): Insm1<tm1Cbm>/Insm1<tm2.1Cbm> PMID:24227653; Insm1<tm1Cbm>/Insm1<tm1Cbm> PMID:24227653
- Lhx3 (LIM homeobox protein 3): Lhx3<tm1.1Sjr>/Lhx3<tm1.1Sjr> PMID:21149718
- Npc1 (NPC intracellular cholesterol transporter 1): Npc1<m1N>/Npc1<m1N> PMID:15105438
- Phf6 (PHD finger protein 6): Phf6<tm1.2Avo>/Y PMID:32994169
- Pou1f1 (POU domain, class 1, transcription factor 1): Pou1f1<dw>/Pou1f1<dw> PMID:7285859
- Prl (prolactin): Prl<tm1Hmn>/Prl<tm1Hmn> PMID:9384572
- Sox2 (SRY (sex determining region Y)-box 2): Sox2<tm1Rlb>/Sox2<+> PMID:16932809

Further genes annotated to more specific terms (16):
Slc30a10, Ube2q1, Irs2, Prop1, Trhr, Crebrf, Trpc5, Adcyap1, Sst, Npepps, Esr1, Mark2, Lats1, Mir205hg, Lep, Mir205

Phenotype: decreased prolactin level
less than expected concentration of the hormone that stimulates milk secretion
Identifier: MP:0005138
Synonyms: decreased galactopoietic hormone level; decreased lactation hormone level; decreased lactogenic hormone level; decreased lactotropin level; decreased mammotropic factor level; decreased mammotropic hormone level
Parent terms: is a abnormal prolactin level; is a decreased pituitary hormone level
Child terms with annotated genes: decreased circulating prolactin level (21)
